Relations of Homo sapiens NCAM2 in curated interaction databases, through Pathway Commons

NCAM2 interacts with APBB1 (IntAct) [PMID 24284412]; ARHGAP39 (IntAct/BioGRID) [PMID 32203420]; CHD4 (IntAct) [PMID 35914814]; CTNNB1 (BIND) [PMID 15304487]; CTNND2 (IntAct) [PMID 35914814]; DENND4A (BIND) [PMID 14980218]; E2F4 (BIND) [PMID 15525513, 15782160]; ESR1 (BIND) [PMID 15304487, 15345050, 16009131]; ESR2 (BioGRID) [PMID 29509190]; FOXA1 (BIND) [PMID 16009131]; H3-4 (BIND) [PMID 15680324]; H4C1 (BIND) [PMID 15345777]; H4C11 (BIND) [PMID 15345777]; H4C12 (BIND) [PMID 15345777]; H4C13 (BIND) [PMID 15345777]; H4C14 (BIND) [PMID 15345777]; H4C15 (BIND) [PMID 15345777]; H4C16 (BIND) [PMID 15345777]; H4C2 (BIND) [PMID 15345777]; H4C3 (BIND) [PMID 15345777]; H4C4 (BIND) [PMID 15345777]; H4C5 (BIND) [PMID 15345777]; H4C6 (BIND) [PMID 15345777]; H4C8 (BIND) [PMID 15345777]; H4C9 (BIND) [PMID 15345777].
NCAM2 interacts with HEATR6 (BIND) [PMID 16009131]; HNRNPC (IntAct/BioGRID) [PMID 30021884]; HNRNPL (BioGRID) [PMID 28611215]; JMJD6 (BioGRID) [PMID 33684176]; MAPT (IntAct) [PMID 35063084]; MED1 (BIND) [PMID 15989967]; MED11 (BIND) [PMID 15989967]; MED19 (BIND) [PMID 15989967]; MED21 (BIND) [PMID 15989967]; MED25 (BIND) [PMID 15989967]; MYB (IntAct) [PMID 20195357]; PADI4 (BIND) [PMID 15345777]; POLR2A (BIND) [PMID 15899964, 16009131]; PRNP (HPRD) [PMID 15146195]; QDPR (BioGRID) [PMID 26344197]; RALY (IntAct/BioGRID) [PMID 30021884]; RBL2 (BIND) [PMID 15525513]; RSPH1 (IntAct) [PMID 35914814]; SCG3 (IntAct) [PMID 35914814]; SCHIP1 (IntAct) [PMID 20195357]; SP1 (BIND) [PMID 14980218]; TAF1 (BIND) [PMID 15899964]; TP53 (BIND) [PMID 14980218]; YWHAB (IntAct) [PMID 35914814]; YWHAE (IntAct) [PMID 35914814].
NCAM2 interacts with YWHAG (IntAct) [PMID 35914814]; YWHAH (IntAct) [PMID 35914814]; YWHAZ (IntAct) [PMID 35914814]; ZRANB1 (BioGRID) [PMID 35944360].